GO term: cytosolic large ribosomal subunit
Species: Rattus norvegicus
Database: Gene Ontology annotations
Description: The large subunit of a ribosome located in the cytosol.
Identifier: GO:0022625
Parent terms: is a large ribosomal subunit; part of cytosolic ribosome
Aspect: cellular component
Evidence codes: IBA biological aspect of ancestor; IDA direct assay; IEA electronic annotation; ISO sequence orthology; NAS non-traceable author statement; TAS traceable author statement

Genes annotated directly (106):
- LOC100360522 (ribosomal protein P1-like): part of, IDA PMID:7096359; IBA; IEA; ISO
- LOC100364427 (ribosomal protein S12-like): part of, IDA PMID:3366245
- LOC100910017 (60S ribosomal protein L31-like): part of, IDA PMID:863909; IBA; ISO
- LOC102550668 (60S ribosomal protein L21-like): part of, IDA PMID:7451403; IBA; ISO
- LOC102550734 (60S ribosomal protein L31-like): part of, IDA PMID:863909; IBA; ISO
- LOC102555453 (60S ribosomal protein L12-like): part of, IDA PMID:3426607; IBA; ISO
- LOC108350082 (60S ribosomal protein L21 pseudogene): part of, IDA PMID:7451403; IBA; ISO
- LOC108351703 (60S ribosomal protein L27a-like): part of, IDA PMID:863909; IBA; ISO
- LOC120093557 (60S ribosomal protein L31-like): part of, IDA PMID:863909; IBA; ISO
- LOC120095270 (60S ribosomal protein L12-like): part of, IDA PMID:3426607; ISO
- LOC120099964 (60S ribosomal protein L21-like): part of, IDA PMID:7451403; IBA; ISO
- LOC120100003 (40S ribosomal protein S12-like): part of, IDA PMID:3366245
- LOC120103572 (60S ribosomal protein L21-like): part of, IDA PMID:7451403; IBA; ISO
- LOC134480185 (large ribosomal subunit protein eL21-like): part of, IDA PMID:7451403; IBA; ISO
- LOC134480273 (large ribosomal subunit protein eL21-like): part of, IDA PMID:7451403; IBA; ISO
- LOC134480302 (large ribosomal subunit protein eL21-like): part of, IDA PMID:7451403; IBA; ISO
- LOC134480579 (large ribosomal subunit protein eL21-like): part of, IDA PMID:7451403; IBA; ISO
- LOC134480843 (large ribosomal subunit protein eL21-like): part of, IDA PMID:7451403; IBA; ISO
- LOC134484045 (large ribosomal subunit protein eL21-like): part of, IDA PMID:7451403; IBA; ISO
- LOC134484054 (large ribosomal subunit protein eL21): part of, IDA PMID:7451403; IBA; ISO
- LOC134484062 (large ribosomal subunit protein eL21-like): part of, IDA PMID:7451403; IBA; ISO
- LOC134485591 (large ribosomal subunit protein eL21-like): part of, IDA PMID:7451403; IBA; ISO
- LOC134485599 (large ribosomal subunit protein eL21-like): part of, IDA PMID:7451403; IBA; ISO
- LOC134485939 (large ribosomal subunit protein eL21-like): part of, IDA PMID:7451403; IBA; ISO
- LOC134486414 (large ribosomal subunit protein eL21): part of, IDA PMID:7451403; IBA; ISO
- LOC134486654 (large ribosomal subunit protein eL21-like): part of, IDA PMID:7451403; IBA; ISO
- Rpl10 (ribosomal protein L10): part of, IDA PMID:7094919; IBA; IEA; ISO
- Rpl10a (ribosomal protein L10A): part of, IDA PMID:8607874; TAS PMID:8607874; IBA; IEA; 1 more
- Rpl10l (ribosomal protein L10 like): part of, IEA; ISO
- Rpl11 (ribosomal protein L11): part of, IDA PMID:3988767; IBA; ISO
- Rpl12 (ribosomal protein L12): part of, IDA PMID:3426607; IBA; ISO
- Rpl13 (ribosomal protein L13): part of, IDA PMID:8198561; NAS PMID:8198561; IBA; ISO
- Rpl13a (ribosomal protein L13A): part of, IDA PMID:8119894; IBA; ISO
- Rpl14 (ribosomal protein L14): part of, IDA PMID:3730400; IBA; ISO
- Rpl15 (ribosomal protein L15): part of, IDA PMID:863909; IBA; IEA; ISO
- Rpl17 (ribosomal protein L17): part of, IDA PMID:1894596; IBA; ISO
- Rpl18 (ribosomal protein L18): part of, IDA PMID:3730400; IBA; ISO
- Rpl18a (ribosomal protein L18A): part of, IDA PMID:621213; IBA; ISO
- Rpl19 (ribosomal protein L19): part of, IDA PMID:468846; IEA; IBA; ISO
- Rpl21 (ribosomal protein L21): part of, IDA PMID:7451403; IBA; ISO
- Rpl21l1 (ribosomal protein L21 like 1): part of, IDA PMID:7451403; IBA; ISO
- Rpl21l2 (ribosomal protein L21 like 2): part of, IDA PMID:7451403; IBA; ISO
- Rpl21l3 (ribosomal protein L21 like 3): part of, IDA PMID:7451403; IBA; ISO
- Rpl21l6 (ribosomal protein L21 like 6): part of, IDA PMID:7451403; IBA; ISO
- Rpl22 (ribosomal protein L22): part of, IDA PMID:1002715; ISO
- Rpl23 (ribosomal protein L23): part of, IDA PMID:7451403; IBA; IEA; ISO
- Rpl23a (ribosomal protein L23A): part of, IDA PMID:1894596; IBA; ISO
- Rpl23al1 (ribosomal protein L23A like 1): part of, IDA PMID:1894596; IBA; ISO
- Rpl23al6 (ribosomal protein L23A like 6): part of, IDA PMID:1894596; ISO
- Rpl23al7 (ribosomal protein L23A like 7): part of, IDA PMID:1894596; ISO
- Rpl23al9 (ribosomal protein L23A like 9): part of, IDA PMID:1894596; ISO
- Rpl24 (ribosomal protein L24): part of, IDA PMID:8048931; IBA; IEA; ISO
- Rpl26 (ribosomal protein L26): part of, IDA PMID:3426607; IBA; ISO
- Rpl27 (ribosomal protein L27): part of, IDA PMID:1002715; IBA; IEA; ISO
- Rpl27a (ribosomal protein L27A): part of, IDA PMID:863909; IBA; ISO
- Rpl27al3 (ribosomal protein L27A like 3): part of, IDA PMID:863909; IBA; ISO
- Rpl27al5 (ribosomal protein L27A like 5): part of, IDA PMID:863909; IBA; ISO
- Rpl28 (ribosomal protein L28): part of, IDA PMID:3426607; IBA; ISO
- Rpl28l2 (ribosomal protein L28 like 2): part of, IDA PMID:3426607; IBA; ISO
- Rpl28l4 (ribosomal protein L28 like 4): part of, IDA PMID:3426607; IBA; ISO
- Rpl29 (ribosomal protein L29): part of, IDA PMID:7451403; IBA; ISO
- Rpl3 (ribosomal protein L3): part of, IDA PMID:7451403; IBA; IEA; ISO
- Rpl31 (ribosomal protein L31): part of, IDA PMID:863909; IBA; IEA; ISO
- Rpl31l12 (ribosomal protein L31 like 12): part of, IDA PMID:863909; IBA; ISO
- Rpl31l15 (ribosomal protein L31 like 15): part of, IDA PMID:863909; IBA; ISO
- Rpl31l2 (ribosomal protein L31-like 2): part of, IDA PMID:863909; IBA; ISO
- Rpl31l7 (ribosomal protein L31 like 7): part of, IDA PMID:863909; IBA; ISO
- Rpl31l9 (ribosomal protein L31 like 9): part of, IDA PMID:863909; IBA; ISO
- Rpl32 (ribosomal protein L32): part of, IDA PMID:863909; IBA; IEA; ISO
- Rpl34 (ribosomal protein L34): part of, IDA PMID:863909; IBA; ISO
- Rpl35 (ribosomal protein L35): part of, IDA PMID:863909; IEA; IBA; ISO
- Rpl35a (ribosomal protein L35A): part of, IDA PMID:1002715; IBA; ISO
- Rpl36 (ribosomal protein L36): part of, IDA PMID:863909; IBA; ISO
- Rpl36a (ribosomal protein L36A): part of, IDA PMID:863909; IBA; ISO
- Rpl36al1 (ribosomal protein L36A like 1): part of, IDA PMID:863909; IBA; ISO
- Rpl36l3 (ribosomal protein L36 like 3): part of, IDA PMID:863909; IBA; ISO
- Rpl36l5 (ribosomal protein L36 like 5): part of, IDA PMID:863909; IBA; ISO
- Rpl36l6 (ribosomal protein L36 like 6): part of, IDA PMID:863909; ISO
- Rpl36l7 (ribosomal protein L36 like 7): part of, IDA PMID:863909; IBA; ISO
- Rpl37 (ribosomal protein L37): part of, IDA PMID:1002715; IBA; ISO
- Rpl37a (ribosomal protein L37A): part of, IDA PMID:863909; IBA; ISO
- Rpl37l1 (ribosomal protein L37-like 1): part of, IDA PMID:1002715; IBA; ISO
- Rpl38 (ribosomal protein L38): part of, IDA PMID:621213; IBA; ISO
- Rpl39 (ribosomal protein L39): part of, IDA PMID:1002715; IBA; IEA; ISO
- Rpl39l1 (ribosomal protein L39 like 1): part of, IBA; IEA; ISO
- Rpl3l (ribosomal protein L3-like): part of, IBA; IEA; ISO
- Rpl4 (ribosomal protein L4): part of, IDA PMID:3730400; IBA; ISO
- Rpl41 (ribosomal protein L41): part of, TAS PMID:7575549; ISO
- Rpl5 (ribosomal protein L5): part of, IDA PMID:3988767; IBA; ISO
- Rpl6 (ribosomal protein L6): part of, IDA PMID:3730400; IBA; ISO
- Rpl7 (ribosomal protein L7): part of, IDA PMID:863909; IBA; ISO
- Rpl7a (ribosomal protein L7A): part of, IDA PMID:863909; IBA; ISO
- Rpl8 (ribosomal protein L8): part of, IDA PMID:863909; IBA; ISO
- Rpl9 (ribosomal protein L9): part of, IDA PMID:1002715; IBA; ISO
- Rplp0 (ribosomal protein lateral stalk subunit P0): part of, IBA; IEA; ISO
- Rplp1 (ribosomal protein lateral stalk subunit P1): part of, IDA PMID:7096359; IBA; IEA; ISO
- Rplp1l1 (ribosomal protein lateral stalk subunit P1 like 1): part of, IDA PMID:7096359; IBA; IEA; ISO
- Rplp2 (ribosomal protein lateral stalk subunit P2): part of, IDA PMID:7096359; IEA; ISO
- Rps12 (ribosomal protein S12): part of, IDA PMID:3366245
- Rps12l1 (ribosomal protein S12 like 1): part of, IDA PMID:3366245
- Rps12l12 (ribosomal protein S12-like 12): part of, IDA PMID:3366245
- Rps12l2 (ribosomal protein S12-like 2): part of, IDA PMID:3366245
- Rps12l7 (ribosomal protein S12-like 7): part of, IDA PMID:3366245
- Rps12l8 (ribosomal protein S12 like 8): part of, IDA PMID:3366245
- Uba52 (ubiquitin A-52 residue ribosomal protein fusion product 1): part of, IDA PMID:8670124; IEA; ISO
- Zcchc17 (zinc finger CCHC-type containing 17): part of, IEA; ISO

Genes annotated directly: part of, IBA (59):
LOC100361259, Rpl38l5, Rpl12l2, AABR07016623.1, Rpl10al1, Rpl35al8, LOC108350588, Rpl23al4, Rpl7l1, Rpl14l2, AABR07034641.1, Rpl38l3, Rpl35al5, Rpl38l4, Rplp0l1, LOC134480154, Rpl27l2, Rpl27al2, Rpl27l7, LOC134484088, LOC120100647, Rpl24l1, Rpl15l3, AABR07058937.1, Rpl30l1,
LOC100359613, LOC120096991, LOC120100542, LOC134486984, Rpl10-ps14, LOC103690796, Rpl15l1, Rps29-ps20, LOC120093247, Rpl32l5, Rpl17-ps11, LOC100910714, LOC120098629, Rpl17l3, ENSRNOG00000069707, LOC148000303, Rpl32l2, Rpl17l5, LOC134486536, Rpl35al6, LOC100912027, Rpl34l1, LOC120095889, Rpl36l2, Rpl27al7,
Rpl27l1, Rpl8l1, ENSRNOG00000064315, Rpl34l2, Rpl18al1, AABR07026048.1, Rpl10al2, Rpl38l1, Rpl35al7

Genes annotated directly: part of, IBA; IEA (9):
Rpl37l4 Rpl39l2 LOC120097744 Rpl39l3 AABR07049918.1 LOC134483817 AC128901.1 AABR07007121.1 LOC134486107

Genes annotated directly: part of, IEA (9):
ENSRNOG00000066539, LOC134478854, Rpl19l4, Rpl30l3, Rpl35l2, Rpl37l2, Rpl39l4, Rplp2l2, Rplp2l3

Genes annotated directly: part of, IEA; IBA (4):
LOC120093238, Rpl30, Rpl30l2, Rpl35l1
